Organism: Macaca mulatta
Source: Gene Ontology annotations
Aspect: cellular component
Evidence codes: IBA biological aspect of ancestor; IEA electronic annotation

Genes annotated directly (3):
- F6WB02: part of, IBA; IEA
- F7AVA3: part of, IBA; IEA
- SFR1 (SWI5 dependent homologous recombination repair protein 1): part of, IEA; IBA

GO term: Swi5-Sfr1 complex
A conserved DNA recombinase mediator complex that contains two Swi5 monomers and one Sfr1 monomer in Schizosaccharomyces, or orthologs thereof (e.g. Sae3p and Mei5p in Saccharomyces).
Identifier: GO:0032798
Synonyms: Sae3-Mei5 complex
Parent terms: is a DNA recombinase mediator complex; is a nuclear protein-containing complex; part of nuclear chromosome; part of chromatin
